epc-1 (Enhancer of polycomb-like protein)
Caenorhabditis elegans, GTRD 18.06

Method: at least one ChIP-seq meta-cluster of the factor in the promoter, -1000 to +100 bp from the transcription start site

Bound genes (2577):
21ur-10250, 21ur-10291, 21ur-10433, 21ur-10530, 21ur-10547, 21ur-10581, 21ur-10710, 21ur-10890, 21ur-10927, 21ur-11432, 21ur-11529, 21ur-11604, 21ur-11631, 21ur-11836, 21ur-12119, 21ur-12120, 21ur-12138, 21ur-12279, 21ur-12380, 21ur-12468, 21ur-1261, 21ur-12617, 21ur-12657, 21ur-12756, 21ur-12807,
21ur-13014, 21ur-13046, 21ur-13226, 21ur-13227, 21ur-13274, 21ur-13424, 21ur-13468, 21ur-13616, 21ur-13651, 21ur-13751, 21ur-13999, 21ur-14027, 21ur-14295, 21ur-14312, 21ur-14492, 21ur-14646, 21ur-14718, 21ur-14797, 21ur-14951, 21ur-15024, 21ur-15099, 21ur-15210, 21ur-15257, 21ur-15419, 21ur-15547,
21ur-15670, 21ur-1645, 21ur-1815, 21ur-2243, 21ur-2361, 21ur-2599, 21ur-3019, 21ur-4225, 21ur-5104, 21ur-5528, 21ur-5629, 21ur-6138, 21ur-6245, 21ur-6681, 21ur-7304, 21ur-7722, 21ur-7749, 21ur-7825, 21ur-844, 21ur-847, 21ur-8870, 21ur-8889, 21ur-8961, 21ur-9015, 21ur-9319,
21ur-944, aak-2, aakb-2, aakg-5, aars-2, abce-1, abcf-2, abhd-12, abhd-5.2, abi-1, abtm-1, acdh-3, acdh-9, acl-1, acl-2, acl-3, acl-6, aco-2, act-1, act-2, act-4, adpr-1, adr-1, agef-1, agl-1,
agt-1, agt-2, AH9.7, aha-1, ahcy-1, ahsa-1, ain-1, aip-1, aipl-1, air-1, air-2, aka-1, akap-17A, akir-1, akt-2, alg-5, algn-13, algn-6, alh-9, aly-3, ama-1, aman-2, amph-1, ani-1, anr-20,
ant-1.1, apb-1, apc-2, apg-1, apm-1, app-1, aprt-1, aps-1, aps-2, aps-3, arf-1, arf-5, arf-6, ari-1.1, ari-1.4, arid-1, arle-14, asb-2, asd-1, asg-1, asg-2, ash-2, atad-3, atf-4, atfs-1,
atg-13, atg-18, atg-3, atg-9, ath-1, atl-1, atm-1, atp-1, atp-2, atp-3, atp-4, atp-5, attf-2, attf-3, attf-5, atx-2, azin-1, B0035.15, B0035.19, B0041.8, B0041.9, B0207.6, B0250.15, B0250.19, B0250.4,
B0250.5, B0280.9, B0303.4, B0361.11, B0361.3, B0393.10, B0393.12, B0412.6, B0412.7, B0432.10, B0457.2, B0491.6, B0491.t1, B0491.t2, B0495.9, B0511.12, B0511.17, B0546.4, baf-1, bag-1, bath-36, bath-41, bbs-9, bed-1, bet-2,
bir-1, bli-4, bli-6, bmy-1, bop-1, bra-2, bre-1, btbd-10, btf-1, bub-1, C01A2.4, C01F6.15, C01G10.7, C02D5.4, C02F5.10, C02F5.15, C03H12.1, C04G6.2, C05B10.15, C05B10.19, C05D2.13, C05E4.16, C05G5.7, C05G5.8, C06A1.4,
C06A1.9, C06A5.3, C06A6.14, C06A6.2, C06B3.6, C06B3.7, C07H6.2, C08B11.13, C08F8.13, C08F8.9, C08H9.16, C09E7.7, C09H10.11, C10F3.15, C10G11.6, C11D2.4, C13B4.1, C13F10.6, C14A11.9, C14B1.2, C14B1.3, C14B9.10, C14B9.15, C14F11.15, C14F5.10,
C14F5.11, C15H11.11, C16A11.2, C16A3.11, C16A3.15, C16A3.6, C16C10.4, C16C2.7, C16D9.11, C16H3.3, C16H3.6, C16H3.t1, C17C3.22, C17C3.23, C17D12.8, C17G10.13, C17H12.32, C17H12.35, C18A11.13, C18B12.14, C18B12.4, C18B12.9, C18B2.4, C18D4.6, C18E9.5,
C18F10.7, C24F3.2, C24F3.7, C24H12.4, C25A1.15, C25A1.16, C26B2.7, C26C6.12, C26C6.14, C26D10.3, C26D10.4, C26F1.13, C26F1.3, C27D6.14, C27F2.9, C27H6.5, C29A12.1, C29E4.12, C29E4.13, C29E4.15, C29E6.11, C29E6.13, C30B5.2, C30C11.14, C30E1.9,
C30F12.4, C31E10.5, C31E10.6, C31H5.4, C32D5.11, C33A12.3, C33E10.10, C34B7.1, C34C12.2, C34C12.8, C34C12.9, C34E10.10, C34G6.13, C35B1.2, C35E7.6, C36B1.11, C36B1.16, C36B7.6, C36E6.2, C37A2.8, C37C3.16, C37C3.2, C37C3.9, C37H5.15, C37H5.16,
C37H5.5, C38D4.10, C39F7.5, C39F7.7, C40H1.11, C42D4.18, C45B11.8, C45B11.9, C45G9.11, C45G9.2, C46F11.4, C46G7.1, C47E8.4, C47G2.4, C47G2.6, C48B6.10, C49C3.15, C49H3.14, C49H3.15, C49H3.3, C50E3.5, C51F7.3, C51F7.4, C52E4.14, C52E4.7,
C52E4.8, C53A5.13, C53C7.t1, C53C7.t2, C53H9.2, C53H9.3, C54C6.9, C54E4.10, C55A6.1, C55A6.10, C56A3.4, C56A3.5, C56C10.15, cacn-1, calf-1, cap-1, cap-2, capg-2, car-1, cars-1, cash-1, cav-2, cbp-1, ccar-1, ccch-1,
ccdc-12, ccdc-47, ccf-1, ccm-3, ccr-4, cct-1, cct-2, cct-3, cct-4, cct-5, cct-6, cct-7, cct-8, ccz-1, CD4.11, cdc-14, cdc-42, cdc-48.1, cdc-48.2, cdgs-1, cdk-1, cdk-11.2, cdk-12, cdk-9, cdkr-3,
cdt-1, cebp-1, cebp-2, cec-1, cec-3, cec-5, cec-7, ced-9, ceh-100, ceh-38, ceh-88, cel-1, cept-2, cert-1, cey-4, cgh-1, cgp-1, chaf-2, chat-1, chc-1, chch-3, chd-1, chd-7, chin-1, chmp-7,
chp-1, ciao-1, cic-1, cids-2, cisd-3.1, cisd-3.2, cit-1.1, cit-1.2, citk-1, citk-2, cku-80, clec-104, clec-53, clic-1, clp-2, clpf-1, cls-2, clsp-1, clu-1, cmt-1, cmtr-1, cnb-1, coa-3, coa-5, cogc-2,
cogc-6, col-2, col-38, col-71, copa-1, copb-2, copd-1, cope-1, copz-1, coq-2, coq-3, cor-1, cosa-1, cox-14, cox-4, cox-5A, cox-5B, cox-6A, cox-6B, cox-6C, cox-7C, cpf-2, cpn-3, cpna-3, cpsf-1,
cpt-2, cra-1, crh-1, crh-2, cri-3, crls-1, crn-1, crn-7, crt-1, csc-1, csn-1, ctf-4, ctns-1, cts-1, cul-1, cup-14, cup-15, cup-2, cyb-3, cyc-1, cyc-2.1, cye-1, cyk-3, cyk-4, cyl-1,
cyn-1, cyn-11, cyn-4, cyn-5, cyn-7, cyy-1, czw-1, D1007.15, D1007.20, D1007.22, D1054.1, D2005.4, D2021.5, D2023.6, D2024.4, D2089.8, D2096.14, dad-1, daf-15, daf-18, daf-19, daf-31, daf-41, dagl-2, dao-5,
dap-1, dbt-1, dcaf-1, dcap-2, dcr-1, dcs-1, ddp-1, ddx-10, ddx-15, ddx-17, dgat-2, dhc-1, dhhc-1, dhhc-7, dhod-1, dhs-2, dib-1, din-1, dkc-1, dkf-2, dlat-1, dlc-1, dld-1, dli-1, dlst-1,
dna-2, dnbp-1, dnc-3, dnj-1, dnj-11, dnj-12, dnj-13, dnj-16, dnj-20, dnj-22, dnj-29, dnj-7, dnj-8, dnj-9, dnsn-1, dock-11, dohh-1, dolk-1, dot-1.1, dph-3, dpl-1, dpm-3, dpy-22, dpy-27, dpy-30,
drh-1, drp-1, drr-2, dscc-1, duo-3, dus-2, dvc-1, DY3.10, dyf-3, E01A2.11, E01A2.9, E01B7.2, E02D9.1, eaf-1, ears-2, eas-1, eat-16, ech-2, ech-5, eco-1, ecps-1, edc-4, eef-1A.1, eef-1A.2, eef-1B.2,
eef-1G, eef-2, eel-1, eelo-2, efl-1, efr-3, eftu-2, egg-5, egl-30, egl-4, egl-45, egli-1, ego-2, egrh-2, eif-1, eif-1.A, eif-2A, eif-2Bbeta, eif-2Bdelta, eif-2Bepsilon, eif-2beta, eif-2D, eif-2gamma, eif-3.B, eif-3.C,
eif-3.D, eif-3.E, eif-3.G, eif-3.I, ekl-4, ekl-5, elof-1, emb-27, emb-5, emc-6, emr-1, enee-1, enol-1, enpl-1, ent-1, ent-6, enu-3.1, enu-3.2, enu-3.3, enu-3.5, enu-3.6, eor-1, eor-2, epc-1, epg-4,
epg-5, epg-6, epg-7, epg-8, epn-1, erfa-1, erfa-3, erh-1, eri-12, erp-44.1, ess-2, etfb-1, ets-6, evl-18, exo-1, exo-3, exos-1, exos-2, exos-4.1, exos-8, exos-9, F01D5.12, F01F1.3, F01G4.4, F01G4.6,
F02E9.5, F07F6.2, F07F6.8, F07H5.5, F08B6.6, F08D12.12, F08F3.8, F08G2.10, F08G2.4, F09A5.11, F09E5.10, F09E5.11, F09E5.18, F09E5.3, F09E5.8, F09E5.9, F09G2.14, F09G2.2, F09G8.7, F10C1.t1, F10E7.12, F10E9.3, F10G7.5, F10G7.9, F11A10.6,
F12F6.13, F13A7.14, F13G3.10, F13G3.6, F13G3.7, F13H10.11, F13H10.8, F13H8.2, F13H8.8, F16A11.13, F16A11.9, F16B12.6, F16G10.6, F17C11.15, F17C11.21, F17C11.24, F17C8.12, F17C8.8, F18A1.7, F18C5.14, F19B2.5, F19C6.11, F19F10.11, F20D12.10, F20D12.12,
F20H11.4, F21D5.7, F22D3.4, F22D3.7, F22E12.10, F22E12.9, F22E5.13, F22E5.6, F22G12.4, F23H11.5, F25D1.11, F25D7.11, F25D7.9, F25F2.1, F25H2.4, F25H8.2, F26A1.1, F26D11.12, F26D11.13, F26E4.14, F26E4.16, F26E4.4, F26F12.3, F26F2.7, F26F4.14,
F26G1.1, F27C1.17, F27C1.2, F28C10.3, F28D1.13, F29A7.3, F29A7.6, F29B9.11, F29G9.10, F30A10.9, F31D4.2, F32A11.1, F32B6.14, F32D8.12, F32D8.13, F32D8.14, F32D8.5, F32E10.9, F33A8.11, F33A8.4, F33H2.3, F34D10.4, F35D11.4, F35F11.4, F35G12.7,
F36A2.7, F36A2.9, F36H1.13, F37A4.1, F37A4.2, F37D6.3, F37F2.2, F37F2.4, F38A1.8, F38A5.2, F38B7.15, F38B7.16, F38B7.3, F38E11.25, F39B2.14, F39G3.3, F39H11.1, F40A3.3, F40F11.3, F40F11.5, F40F11.6, F40F8.11, F41B4.3, F41H10.3, F42C5.14,
F42G8.16, F42H10.2, F43D2.9, F43E2.1, F43G6.8, F44B9.11, F44E5.14, F44E5.4, F44E5.5, F44E7.17, F44E7.4, F44E7.9, F46B6.15, F46C5.9, F47B7.10, F47B7.2, F47B8.3, F47D12.9, F47F6.13, F47F6.15, F48A11.4, F48F7.6, F49C12.12, F49C12.9, F49D11.12,
F49D11.t2, F52C12.2, F52D10.12, F52D10.7, F52E10.8, F53B2.8, F53C11.4, F53F4.12, F53F8.5, F53G12.12, F53G12.16, F54A3.10, F54A3.6, F54B11.5, F54C9.12, F54C9.14, F54C9.17, F54D10.5, F54D11.4, F54D5.18, F54D5.22, F54D5.9, F54D8.6, F54D8.7, F54E7.10,
F54E7.11, F54H12.9, F54H5.10, F55A11.1, F55A12.16, F55A12.5, F55A3.7, F55C10.8, F55F10.1, F56A8.3, F56B3.11, F56C11.3, F56D5.4, F56F11.2, F56F11.t1, F56G4.6, F56H11.11, F57A10.2, F57B10.17, F57B9.1, F57B9.8, F57C2.5, F57H12.10, F58A3.6, F58A4.6,
F58B3.6, F58D5.10, F58D5.5, F58D5.t1, F58F12.1, F58H1.3, F59A2.5, F59A6.11, F59A7.8, F59C6.15, F59C6.18, F59C6.19, F59E12.14, F59G1.11, F59G1.4, fahd-1, fan-1, farl-11, fars-1, fau-1, fbxa-120, fbxa-122, fbxa-123, fbxa-124, fbxa-137,
fbxa-63, fbxa-66, fbxa-90, fbxb-58, fbxb-85, fbxb-88, fbxc-23, fbxc-44, fbxl-2, fbxl-3, fcd-2, fem-1, fib-1, figl-1, fipp-1, fipr-17, fkb-1, fkb-5, fkb-6, fkb-7, fld-1, fntb-1, frg-1, frm-10, frpr-14,
ftt-2, fubl-1, fust-1, fzo-1, gad-1, gap-3, garr-1, gas-1, gbf-1, gclm-1, gcn-2, gcna-1, gcy-35, gei-17, gei-6, gen-1, gex-3, gex-4, gex-5, gfi-3, gid-1, gid-2, gid-8, gkow-1, gldi-2,
gldi-4, gldi-8, glp-4, glr-6, gly-10, gly-13, gly-7, gly-9, gmn-1, gmpr-1, gmps-1, golg-2, golg-4, got-1.2, got-2.2, gpa-7, gpap-1, gpb-2, gpc-2, gphr-1, gpr-2, grk-1, grld-1, grwd-1, gsox-1,
gsp-2, gsr-1, gss-1, gst-36, gst-43, gtap-2, gtbp-1, gtf-2E2, gtf-2H4, gtsf-1, gyf-1, gyg-2, H06I04.8, H06I04.9, H13N06.10, H13N06.9, H14A12.3, H41C03.3, hach-1, haf-3, haf-6, haps-1, har-1, hars-1, hat-1,
hcf-1, hcp-2, hcp-4, hcp-6, hel-1, hex-3, hgap-2, hgrs-1, him-17, him-6, hip-1, hira-1, his-61, his-62, his-67, his-68, his-72, hlh-11, hlh-30, hmg-1.2, hmg-11, hmg-12, hmg-20, hmgr-1, hphd-1,
hpo-11, hpo-18, hpo-29, hpo-35, hpo-8, hpo-9, hpr-17, hrpa-1, hrpf-1, hrpf-2, hrpk-1, hrpr-1, hrpu-1, hrpu-2, hsp-1, hsp-110, hsp-16.2, hsp-16.41, hsp-3, hsp-4, hsp-6, hsp-60, hsp-90, hsr-9, hst-2,
hut-1, hxk-2, hyls-1, iars-1, icd-1, icd-2, icln-1, idh-1, idha-1, idhb-1, idhg-1, idhg-2, ife-4, iff-1, iff-2, iffb-1, ifg-1, ify-1, ile-1, ile-2, ilkp-1, ima-1, ima-2, ima-3, imb-1,
imb-3, immp-1, immt-1, imp-2, impt-1, inf-1, ins-39, ints-1, ints-11, ints-4, ints-5, ints-9, ipgm-1, ipla-6, ippk-1, islo-1, isp-1, istr-1, isw-1, isy-1, itsn-1, JC8.17, jhdm-1, jmjc-1, jmjd-1.2,
jmjd-4, jtr-1, jun-1, K01G5.10, K01G5.11, K02A6.3, K02B12.11, K02B9.6, K02B9.9, K02D10.1, K02D10.3, K02D10.8, K02E2.11, K02F2.11, K04C1.2, K04C2.8, K04D7.17, K04F10.3, K04G2.15, K04G7.1, K05C4.2, K05C4.7, K05F1.6, K06A5.3, K07B1.7,
K07C5.11, K07C5.13, K07C5.3, K07D4.2, K07E8.13, K07E8.7, K08A8.4, K08A8.8, K08B12.6, K08D12.3, K08F11.6, K08F11.7, K08F4.14, K08F4.3, K08F9.4, K09G1.1, K10B3.5, K10C3.13, K11H12.12, K11H12.13, K11H12.8, K12H4.5, kars-1, kat-1, kbp-1,
kbp-3, kbp-4, kbp-5, kcmf-1, kgb-1, kin-10, kin-19, kin-29, kin-3, kin-35, klc-1, kle-2, klp-13, klp-16, klp-18, knl-1, knl-3, krr-1, ksr-2, kup-1, kxd-1, larp-1, larp-5, lbp-4, lbp-9,
lelo-4, lem-2, lem-3, lem-4, let-504, let-607, let-630, let-7, let-70, let-711, let-716, let-721, let-754, let-92, lev-9, lgg-1, lgg-3, lhgd-1, lias-1, lido-7, lig-1, lig-4, lin-13, lin-23, lin-28,
lin-35, lin-36, lin-4, lin-40, lin-46, lin-5, lin-53, lin-54, lin-61, lin-66, lin-7, lin-9, linc-153, linc-2, linc-27, linc-33, linc-4, linc-44, linc-60, linc-78, linc-82, linc-91, linc-92, lir-3, LLC1.120,
lmd-3, lmtr-3, lnkn-1, lntl-1, lpd-2, lpd-6, lpd-7, lpd-9, lrg-1, lsm-1, lsm-5, lsy-12, lsy-13, lsy-2, luc-7L3, M01E5.3, M01E5.4, M01F1.4, M01F1.9, M01H9.3, M02E1.1, M03C11.3, M03D4.78, M04F3.2, M04F3.4,
M110.3, M117.12, M28.13, M7.15, mab-20, madd-3, madf-2, madf-8, madf-9, maea-1, mafr-1, mai-1, mai-2, mak-2, malt-1, manf-1, mans-1, mans-3, maph-1.2, mars-1, mask-1, math-33, mau-2, mbf-1, mbtr-1,
mccc-1, mcd-1, mcm-10, mcm-2, mcm-3AP, mcm-4, mcm-7, mcrs-1, mdf-1, mdh-2, mdt-18, mdt-19, mdt-6, mdt-8, mdt-9, mec-6, mei-1, meic-1, mek-1, mel-28, mel-46, melo-1, mes-2, mes-3, mes-4,
metl-1, metl-2, mev-1, mex-1, mfsd-13.1, mib-1, mics-1, micu-1, micu-3, mif-3, mif-4, mig-22, mig-38, mig-5, mir-124, mir-1832.1, mir-1833, mir-2218.1, mir-354, mir-4932, mir-4936, mir-52, mir-53, mir-54, mir-55,
mir-5549, mir-5595, mir-56, mir-80, mir-8189, mis-12, misc-1, mix-1, mlc-5, mlcd-1, mlk-1, mmab-1, mmad-1, mmcm-1, mnk-1, mog-3, mog-4, mog-5, mogs-1, mom-1, mppa-1, mppb-1, mpst-1, mrg-1, mrpl-1,
mrpl-12, mrpl-15, mrpl-16, mrpl-17, mrpl-19, mrpl-28, mrpl-35, mrpl-39, mrpl-44, mrpl-45, mrpl-47, mrpl-49, mrpl-55, mrpl-58, mrpl-9, mrps-15, mrps-17, mrps-18B, mrps-18C, mrps-21, mrps-23, mrps-24, mrps-25, mrps-34, mrps-6,
mrps-7, mrt-2, msra-1, mtch-1, mtcu-2, mtm-3, mtss-1, mtx-1, mus-101, mut-15, mvb-12, mxl-2, myrf-1, mys-4, mzt-1, nap-1, nars-1, nasp-2, natb-1, natc-1, nath-10, nbet-1, nbs-1, ndab-1, ndab-2,
ndc-80, ndk-1, ndua-1, ndua-13, ndua-2, ndua-5, ndua-7, ndua-8, ndub-3, ndub-5, ndub-6, ndub-8, nduc-2, nduf-11, nduf-2.2, nduf-6, nduf-7, nduf-9, nduv-2, ndx-6, ned-8, nefr-1, nfi-1, nfki-1, nft-1,
nfx-1, nfyc-1, ngat-1, nhl-2, nhl-3, nhr-134, nhr-142, nhr-182, nhr-190, nhr-256, nhr-48, nhr-49, nhr-56, nhr-59, nhr-90, nhr-95, nkcc-1, nmad-1, nmat-2, nmt-1, nog-1, nol-10, nol-14, nol-53, nol-56,
nol-58, nol-6, nola-3, nono-1, nonu-1, nop-1, nos-3, nosr-1, npp-1, npp-10, npp-12, npp-14, npp-15, npp-16, npp-18, npp-19, npp-2, npp-25, npp-3, npp-6, npp-7, npp-8, npp-9, nprt-1, nra-2,
nrd-1, nrde-2, nrde-4, nse-4, nsf-1, nspc-17, nst-1, nstp-4, nsun-1, nsun-5, ntl-11, ntl-2.1, nubp-1, nucb-1, nucl-1, nud-1, num-1, nuo-1, nuo-2, nurf-1, nxf-1, oac-33, oga-1, osgn-1, ostd-1,
ostf-4, otub-2, pab-1, pabp-2, pafo-1, pak-2, panl-3, par-2, par-5, pas-1, pas-2, pas-3, pas-4, pas-6, pas-7, pash-1, patr-1, pbrm-1, pbs-1, pbs-3, pbs-4, pbs-7, pcaf-1, pcf-11, pcmd-1,
pcn-1, pde-2, pdhb-1, pdi-1, pdi-3, pdi-6, pdr-1, pdtf-1, pek-1, penr-1, perm-3, pfd-1, pfd-5, pfs-2, pges-2, pgk-1, phb-1, phb-2, phf-14, phip-1, phm-2, picd-1, pid-3, pid-4, pig-1,
piga-1, pigb-1, pigm-1, piit-1, pir-2, pisy-1, pkc-3, pld-1, plk-1, plrg-1, pmlr-1, pmp-3, pnn-1, pnpt-1, pola-1, pold-1, pole-4, polh-1, popl-1, popl-7, ppfr-1, ppfr-2, pph-4.1, pph-4.2, pph-5,
ppm-1.A, ppm-1.G, ppm-1.H, ppm-2, pqbp-1.2, pqn-20, pqn-21, pqn-39, pqn-51, pqn-59, pqn-70, pqn-80, pqn-87, praf-3, prdx-2, prel-3, pri-1, pri-2, prmt-1, prp-18, prp-40, prp-9, psf-1, psf-2, psme-4,
ptp-2, puf-12, puf-9, pvf-1, pygl-1, R01B10.7, R01H2.8, R02F2.1, R03G5.6, R04A9.t1, R04E5.8, R04E5.9, R04F11.2, R04F11.5, R05D7.2, R05F9.14, R05F9.9, R05G6.5, R05H5.3, R06C1.10, R06C1.4, R06C1.8, R06F6.12, R07B1.18, R07B1.5,
R07E4.3, R07E4.5, R07E5.17, R07E5.7, R07G3.14, R08C7.17, R08C7.19, R08D7.4, R106.8, R107.5, R10D12.13, R10E11.10, R119.5, R11A8.1, R12E2.17, R13A5.16, R13A5.7, R13G10.5, R148.3, R151.11, R151.12, R160.11, R166.2, R186.3, R186.8,
R31.7, R53.11, R53.4, R53.9, R74.11, rab-1, rab-11.1, rab-18, rab-39, rab-5, rab-7, rack-1, rad-23, rad-50, rad-51, rad-54.L, rad-54.L2, rad-8, rae-1, ragc-1, ran-1, ran-3, ran-4, rars-1, rbc-2,
rbd-1, rbg-2, rbg-3, rbm-12, rbm-25, rbm-3.1, rbm-3.2, rbm-39, rbm-42, rbm-5, rbmx-2, rbpl-1, rcat-1, rcor-1, rcq-5, rde-10, rde-12, rde-3, rde-4, rde-8, reps-1, rer-1, rfc-1, rfc-3, rfc-4,
rfgp-1, rfgp-2, rfth-1, rgr-1, rgs-5, rheb-1, rib-2, ribo-1, ric-19, ric-3, rike-1, ril-1, ril-2, riok-2, rme-4, rmh-2, rnf-1, rnf-121, rnp-5, rnp-6, rom-4, romo-1, rpa-1, rpa-2, rpac-19,
rpb-11, rpb-3, rpb-4, rpb-5, rpb-6, rpb-8, rpc-1, rpia-1, rpl-10a, rpl-10L, rpl-11.2, rpl-12, rpl-13, rpl-14, rpl-15, rpl-17, rpl-18, rpl-18A, rpl-19, rpl-21, rpl-22, rpl-23, rpl-23A.2, rpl-24, rpl-27A,
rpl-28, rpl-29, rpl-3, rpl-30, rpl-31, rpl-32, rpl-34, rpl-35, rpl-35A, rpl-36, rpl-36A, rpl-37.1, rpl-37A, rpl-38, rpl-39, rpl-4, rpl-41.2, rpl-5, rpl-6, rpl-7, rpl-7A, rpl-8, rpl-9, rplp-0, rplp-2.1,
rplp-2.2, rpn-1, rpn-11, rpn-12, rpn-13, rpn-3, rpn-5, rpn-6.1, rpn-7, rpn-8, rpn-9, rpoa-1, rpoa-12, rpr-1, rps-10, rps-11, rps-12, rps-13, rps-14, rps-15, rps-15A, rps-17, rps-18, rps-19, rps-2,
rps-20, rps-21, rps-23, rps-24, rps-25, rps-26, rps-27, rps-27A, rps-28, rps-29, rps-3, rps-4, rps-5, rps-6, rps-7, rps-8, rps-9, rpsa-1, rpt-1, rpt-2, rpt-3, rpt-4, rpt-5, rrf-3, rrsr-1,
rsa-2, rsd-3, rsl-24D1, rsp-3, rsp-5, rsp-6, rsp-7, rsr-1, rsr-2, rtfo-1, ruvb-1, ruvb-2, sac-2, sam-4, san-1, sar-1, sart-3, sas-5, sas-6, sax-1, sbt-1, scav-3, scbp-2, scc-1, scc-2,
sco-1, scpr-1, scyl-1, sdc-1, sdc-2, sdha-1, sdhb-1, sdhd-1, sds-22, sdz-35, sec-12, sec-16A.1, sec-22, sec-23, sec-24.1, sec-24.2, sec-3, sec-61.A, sec-61.B, sec-61.G, sec-62, seip-1, sel-5, sel-9, selt-1.1,
sem-5, sep-1, serp-1.1, serp-1.2, set-16, set-17, set-21, set-25, set-26, set-4, sftb-2, sftb-6, sftd-3, sfxn-1.2, sgt-1, shc-1, simr-1, sin-3, ska-3, skih-2, skp-1, skpt-1, skr-1, skr-19, slc-30A5,
slc-36.4, sld-2, slmp-1, slrp-1, sls-2.1, sls-2.2, sls-2.4, sls-2.8, sma-2, smap-1, smc-3, smc-4, smc-5, smg-1, smg-2, smg-5, smg-8, smgl-2, smn-1, smo-1, smr-1, smrd-1, sms-2, smu-1, smu-2,
sna-3, snap-1, snb-1, snfc-5, snpc-1.1, snr-1, snr-2, snr-3, snr-4, snr-6, snrp-3, snt-2, snu-13, snu-23, snu-66, snx-1, snx-13, snx-3, sod-1, sod-2, sop-2, spat-1, spat-2, spcs-2, spd-1,
spd-5, spdl-1, spe-39, spe-48, spg-7, spgt-1, spin-4, spk-1, spn-4, spo-11, spot-1, spr-1, spr-2, spt-16, sqd-1, sqv-3, sqv-4, sqv-6, sqv-8, srf-3, srh-16, srh-2, sri-5, srlf-36, srp-7,
srpa-68, srpa-72, srr-10, srrt-1, ssb-1, ssl-1, ssup-72, stam-1, stc-1, sti-1, strm-1, stt-3, sucg-1, sucl-1, sucl-2, suds-3, sup-35, sur-2, swd-2.2, swp-1, swsn-1, swsn-3, swsn-4, swsn-6, swsn-7,
swsn-9, syf-1, syf-2, sym-4, sys-1, syx-5, szy-20, T01B7.5, T01G1.t2, T01H3.5, T02E1.2, T02E1.9, T02H6.11, T03D3.5, T03F1.12, T04C10.7, T04C10.8, T04C10.9, T04C12.24, T04D3.5, T06D8.9, T06E6.1, T07A9.12, T07A9.15, T07F12.6,
T07H6.t2, T08G11.9, T09A5.15, T10B10.t1, T10B10.t2, T10B11.6, T10B5.3, T10B5.4, T10E9.2, T10E9.8, T11G6.2, T11G6.5, T14B4.3, T14F9.2, T14G8.3, T15B7.15, T16G1.18, T16G1.9, T18D3.1, T18D3.9, T19B10.16, T19C3.11, T19E7.22, T19E7.26, T20B12.12,
T21B10.4, T22C1.1, T22C1.12, T22D1.19, T22F3.2, T22F3.t2, T23F11.10, T23F6.3, T23G11.7, T23H2.3, T24B8.12, T24B8.21, T24B8.3, T24B8.7, T24H10.11, T25D3.4, T25D3.7, T25G3.3, T26A5.10, T26A8.6, T26E3.4, T27A8.8, T27C4.7, T27D1.4, T27E9.2,
T28B11.1, T28B8.1, T28C6.7, T28F2.2, T28F4.1, T28F4.4, taap-1, tads-1, taf-10, taf-11.3, taf-4, taf-6.2, tag-266, tag-267, tag-280, tag-281, tag-340, tag-342, tag-353, tag-51, tag-65, tars-1, tasp-1, tba-2, tbb-1,
tbc-14, tbc-20, tbc-3, tbcb-1, tbcd-1, tbck-1, tbg-1, tcab-1, tcer-1, tctn-1, tdpt-1, tebp-2, teg-1, teg-4, tent-5, tex-2, tfg-1, thoc-1, thoc-7, thum-1, tiar-1, tiar-2, tim-1, timm-17B.1, timm-23,
tin-44, tin-9.1, tin-9.2, tipn-1, tmbi-4, tmed-1, tmed-10, tmed-3, tmed-4, tmem-107, tmem-39, toc-1, tofu-1, tom-1, tomm-20, tomm-40, top-2, tos-1, trap-1, trap-2, trap-3, trap-4, tre-1, tres-1, trm-2A,
trmt-10A, trpp-9, trxr-1, try-5, tsfm-1, tsn-1, tsr-2, ttc-37, ttc-4, ttc-7, ttll-4, ttx-7, tub-2, tut-2, txdc-9, uaf-2, uba-1, uba-2, uba-5, ubc-12, ubc-18, ubc-20, ubc-25, ubc-3, ubc-6,
ubc-7, ubc-9, ubh-4, ubq-2, ubql-1, ubr-4, ubr-5, ubxn-1, ubxn-2, ubxn-3, ubxn-4, ubxn-6, ucr-1, ucr-2.1, ufc-1, ufd-2, ufd-3, uggt-1, ugt-34, ugtp-1, ulp-2, umps-1, unc-108, unc-112, unc-119,
unc-14, unc-16, unc-37, unc-40, unc-45, unc-50, unc-59, unc-69, unc-85, unc-94, uncp-18, upp-1, uri-1, urm-1, use-1, uso-1, usp-3, usp-33, usp-39, usp-4, usp-48, utp-20, uvs-1, vacl-14, vars-1,
vbh-1, vdac-1, VF15C11L.1, VF23B12L.1, vha-1, vha-10, vha-12, vha-13, vha-14, vha-15, vha-16, vha-17, vha-19, vha-3, vha-4, vha-6, vha-8, vha-9, vig-1, vpr-1, vps-15, vps-2, vps-24, vps-25, vps-32.1,
vps-37, vps-39, vps-50, vps-51, vps-60, vps-72, W01D2.3, W01D2.7, W01D2.9, W01G7.4, W01H2.11, W01H2.7, W02D3.4, W02D9.2, W02F12.11, W02H5.11, W02H5.17, W02H5.2, W03A5.2, W03C9.5, W03D8.13, W03D8.3, W03F8.4, W03F9.1, W03F9.2,
W03H9.2, W04A8.6, W04C9.2, W04C9.6, W04D2.4, W06B11.7, W06B4.1, W06H8.16, W06H8.5, W07E6.5, W08E12.7, W08E3.4, W09B6.4, W09C5.1, W09C5.9, W09G3.8, W10C8.14, wah-1, WBGene00010429, WBGene00016041, WBGene00195249, wbp-11, wbp-4, wdr-23, wdr-48,
wdr-5.1, wdr-5.2, wee-1.3, wht-3, wip-1, wve-1, wwp-1, xbp-1, xbx-6, xnp-1, xpf-1, xpo-1, xpo-2, xpo-3, xrep-4, Y104H12D.2, Y105E8A.2, Y105E8A.20, Y106G6D.5, Y110A7A.23, Y110A7A.24, Y111B2A.12, Y111B2A.25, Y111B2A.29, Y111B2A.34,
Y116A8C.50, Y116A8C.9, Y119C1B.10, Y119D3B.12, Y11D7A.10, Y15E3A.8, Y17D7C.3, Y17G7B.18, Y17G7B.25, Y17G9B.5, Y18D10A.3, Y18D10A.4, Y22D7AL.10, Y23H5A.9, Y24D9A.10, Y24D9A.9, Y24D9B.1, Y24F12A.1, Y25C1A.15, Y25C1A.7, Y25C1A.8, Y32B12B.2, Y32B12B.4, Y32H12A.8, Y34D9A.3,
Y37A1B.330, Y37A1B.331, Y37A1B.332, Y37A1B.333, Y37A1B.335, Y37A1B.336, Y37A1B.337, Y37B11A.3, Y37E11AL.3, Y37E11AM.2, Y37E3.20, Y37E3.21, Y37E3.22, Y37E3.27, Y37E3.29, Y38A10A.10, Y38A10A.8, Y38C1BA.1, Y38F2AL.10, Y38F2AL.12, Y38F2AL.8, Y38F2AR.16, Y38H8A.10, Y39A1A.21, Y39A1A.22,
Y39A3CL.7, Y39B6A.3, Y39B6A.34, Y39B6A.37, Y39B6A.43, Y39B6A.t7, Y39B6A.t9, Y39E4B.10, Y39E4B.13, Y39E4B.6, Y39G10AR.11, Y39G8B.2, Y41C4A.9, Y41D4A.4, Y41D4A.6, Y41D4B.4, Y41E3.1, Y41E3.458, Y41E3.459, Y42H9AR.1, Y43B11AR.7, Y45F10D.7, Y45G12B.2, Y46E12BL.2, Y46G5A.40,
Y47D3A.1, Y47D3A.14, Y47G6A.14, Y47H9C.14, Y47H9C.8, Y48A6B.3, Y48A6C.4, Y48C3A.20, Y48C3A.25, Y48G10A.1, Y48G10A.2, Y48G1A.1, Y48G1C.13, Y48G8AL.17, Y48G8AL.18, Y48G8AR.4, Y48G8AR.7, Y49E10.16, Y49E10.21, Y49E10.36, Y49F6B.2, Y49F6B.8, Y50D4A.1, Y50D4C.5, Y51H4A.939,
Y51H7C.3, Y52B11A.3, Y53C10A.6, Y53C12B.1, Y53F4B.11, Y53F4B.47, Y53F4B.9, Y53G8AM.8, Y53G8AR.6, Y53G8AR.8, Y54E10A.10, Y54E5A.5, Y54F10BM.9, Y54G11A.17, Y54G11A.2, Y54G2A.26, Y54G2A.58, Y54G9A.17, Y54G9A.5, Y55F3AM.13, Y55F3AM.9, Y55F3AR.2, Y55F3BR.11, Y55F3BR.15, Y55F3BR.19,
Y55F3BR.9, Y57A10A.38, Y57E12AL.1, Y57E12AL.6, Y57G11C.22, Y57G11C.3, Y57G11C.43, Y59A8B.24, Y59A8B.37, Y59C2A.3, Y59E9AL.36, Y60A3A.8, Y61A9LA.10, Y62E10A.20, Y62F5A.12, Y65B4A.8, Y65B4BR.10, Y67D2.5, Y67H2A.2, Y69A2AR.18, Y69A2AR.39, Y69A2AR.41, Y69A2AR.t2, Y71A12B.30, Y71A12B.31,
Y71F9AL.19, Y71F9AL.21, Y71F9AL.9, Y71G12B.10, Y71G12B.13, Y71G12B.30, Y71H2AM.11, Y71H2AM.20, Y71H2AM.3, Y71H2B.8, Y73B6BL.29, Y73B6BL.31, Y73F8A.5, Y75B12B.1, Y75B12B.16, Y75B8A.18, Y75B8A.19, Y75B8A.23, Y75B8A.31, Y76B12C.6, Y77E11A.7, Y81G3A.1, Y82E9BR.3, Y82E9BR.30, Y87G2A.1,
Y87G2A.16, Y87G2A.18, Y87G2A.25, Y92H12BR.2, Y92H12BR.3, Y94H6A.5, Y97E10AL.4, Y97E10AR.6, yif-1, yju-2, ymel-1, ZC13.1, ZC239.6, ZC328.5, ZC434.4, ZC443.3, ZC443.8, ZC477.3, ZC506.1, zen-4, zfp-1, zfp-3, zfr-1, zip-1, zip-2,
zip-4, zip-9, zipt-1, zipt-11, zipt-7.2, zipt-9, ZK1010.10, ZK1010.2, ZK1098.13, ZK1098.2, ZK1127.5, ZK1307.8, ZK154.5, ZK154.6, ZK154.8, ZK154.t3, ZK20.8, ZK20.9, ZK370.10, ZK370.11, ZK484.11, ZK484.6, ZK632.4, ZK637.14, ZK643.2,
ZK643.5, ZK686.3, ZK688.5, ZK688.7, ZK697.16, ZK792.10, ZK809.11, ZK809.12, ZK809.14, ZK809.5, ZK829.7, ZK858.6, ZK896.3, ZK945.12, ZK945.13, ZK970.10, ZK973.1, ZK973.11, znf-207, znf-706, znf-782, ztf-13, ztf-7, zwl-1, zyg-1,
zyg-8, zyg-9
